TSC22D1 (TSC22 domain family member 1)
Homo sapiens, ChEA3 tissue library, circulatory

Content: genes co-expressed with the factor in samples of this tissue

Co-expressed genes (300):
GEM, PTPRO, MAP3K8, ZNF404, RP11-807C20.2, GPNMB, DLX5, CCL18, MTCYBP4, HES5, CCL3L1, DPYS, CD300LF, RP11-686D22.10, SPP1, TRAV6, SLC4A10, HLA-DRB7, FTL, RP11-758G22.1, TXNP3, RP11-471J7.1, ECRG4, HS3ST2, HIGD1B,
PLA2G7, CD80, HSPE1P1, FYRD1, MTCO2P2, BAALC, CREG1, RP3-369A17.6, HMGB1P21, RP11-368J21.3, LY86, LAMTOR3, FTLP2, MMP12, BHLHE41, RP11-294J22.5, UNCX, RP11-361A23.2, MRPS36P1, SLC22A1, TSLP, GLRX, DNAJB1, RP11-404F10.6, LGALS3,
TAX1BP1, FOLR2, RP11-65B23.3, MMP7, OSM, CCDC110, RPL21P38, GNLY, PPFIA2, RP11-134E15.2, APOE, ANKRD49, ZNHIT1P1, ARC, TMIGD3, LAMTOR5P1, KRTAP3-2, PLEKHA4, MOGAT1, WTAP, NCF4, DNAI2, CCL3L3, UBL3, RP3-468K18.5,
RP11-817O13.1, MRPS10P1, RP11-251G23.2, RP11-3J10.7, AC109638.1, VCAM1, APOC1, NRBF2P3, CSF2, HCAR3, FCER1G, KMO, CTC-554D6.1, FTLP1, FTLP3, CD72, TYROBP, COX7A1, ZNF846, CSTA, PNPLA8, CDH16, ISCU, CD83, ELOCP21,
AC024060.1, MS4A4A, CCDC152, C1QA, NFE2L2, RP11-419L20.2, ZNF880, TIMM8BP2, SRPK2P1, ZMYM5, NFKBIA, SNX10, FTLP8, RP3-477M7.6, CA2, UBASH3A, TIMCCP1, RP11-416L21.2, AC079199.2, KLF10, CLLU1-AS1, TMEM255A, ID2, THEMIS, FTLP5,
CCL26, PTS, RP11-333E13.2, GADD45B, F3, RPL21P12, CXCL3, XCL2, IFI30, TRGJ1, TRGJ2, TRGC2, CSTB, TXN, HEY1, ATP5PF, RNF13, NR3C1, CCDC82, IGSF6, EAF2, TIPARP, AK6, CCL3, NACA3P,
LILRA4, CASKP1, TPPP3, RP11-692N5.2, MEPE, SLAMF7, FAM177A1P1, HSPA1L, SNRPGP14, SUGCT, PRR13P7, MMP9, MTND1P23, CXCL2, G0S2, CAMTA1, HEATR9, ZNF781, GGTA1P, SIT1, GORAB, SLC31A2, HSPA1A, HSPB2, DNAJC19P9,
SDS, CALHM6, SAV1, CCL7, C1orf54, HES1, MFSD2A, POMP, PLAC9, PSMC1P5, BCL2A1, RP11-12A2.1, CHCHD2P4, HSPE1P3, NSUN6, HLA-DMA, TM4SF19-DYNLT2B, TNFAIP8, TMIGD2, CDKN1C, RPL5P34, DORIP1, NCOA7, IFRD1, SNRPGP6,
SLC28A3, UNC50, ADAMDEC1, ARFGAP3, TMEM26, NDUFC2-KCTD14, FOS, CAMP, LY96, RP11-252I14.1, TDO2, DDX43, CTSS, MTND6P12, SIGLEC12, CLIC4P1, TNFAIP6, S100A4, KLRB1, DDX59, ZNF567, NFYAP1, CH17-8C20.5, DAO, SH3BGRL,
SEC63P1, SLN, DYRK3, KLF4, RHOQP3, AMPD3, ADAM30, AKR1D1, LCP2, FABP5P6, HMGB1P3, NCF2, MCEE, APOC4-APOC2, ELOC, ARRDC4, CCL20, LRRC69, SMIM14, SOD2, FABP5P12, FUNDC2, RP4-756H11.5, NMB, OTOA,
AMZ2P1, BPI, SEMA5B, NPIPB15, RP11-272G22.3, RP11-496I2.4, MTND6P18, PIGP, RP3-468K18.7, RP4-765C7.2, ETFRF1, SAMD3, PPCS, CEP19, MTND6P15, PAGE5, SPINK1, RP11-452D12.1, ATP6V1G1, TBXT, GPR68, DNAJC12, ENPP7P4, PRSS35, NR4A2,
CAPN3, TRBV20-1, HLA-DRB3, RWDD4P2, NBPF14, RP11-64C12.7, S100A3, HLA-DRB1, ZNF177, FCGR2B, OMD, MTND6P9, GALM, MTCO1P4, KARS1P2, BHLHE22, MTND6P32, HSPE1P4, PTTG2, CTD-3148I10.9, RP11-802O23.4, DUSP10, RPL21P32, AIF1, SLCO3A1
